# positive regulation of DNA damage checkpoint

Organism: Saccharomyces cerevisiae S288C
Source: Gene Ontology annotations
Aspect: biological process
Evidence codes: NAS non-traceable author statement

Any process that activates or increases the frequency, rate or extent of a DNA damage checkpoint.

Genes annotated directly (3):
- TEL2 (Tel2p): involved in, NAS PMID:28827813
- TTI1 (Tti1p): involved in, NAS PMID:28827813
- TTI2 (Tti2p): involved in, NAS PMID:28827813

Complexes and other annotated entities (1):
- TEL2-TTI1-TTI2 complex: involved in, NAS PMID:28827813

Further genes annotated to more specific terms (2):
- CDC28 (cyclin-dependent serine/threonine-protein kinase CDC28)
- ASA1 (Asa1p)

Identifier: GO:2000003
Parent terms: is a positive regulation of cell cycle checkpoint; is a regulation of DNA damage checkpoint
Regulates: positively regulates DNA damage checkpoint signaling
Child terms with annotated genes: positive regulation of mitotic DNA damage checkpoint (2)
